Relations of Homo sapiens NSG1 in curated interaction databases, through Pathway Commons

NSG1 interacts with ATP6AP2 (IntAct/BioGRID) [PMID 32296183]; BSCL2 (IntAct/BioGRID) [PMID 25416956, 32296183]; BTN2A1 (IntAct/BioGRID) [PMID 32296183]; C16orf92 (IntAct/BioGRID) [PMID 32296183]; CISD2 (IntAct/BioGRID) [PMID 32296183]; CREB3L1 (IntAct/BioGRID) [PMID 32296183]; CYB5R3 (IntAct/BioGRID) [PMID 32296183]; DDOST (BioGRID) [PMID 35271311]; DEFB129 (BioGRID) [PMID 33961781]; ERGIC3 (IntAct/BioGRID) [PMID 32296183]; EVI2B (IntAct/BioGRID) [PMID 32296183]; FCGR2A (IntAct/BioGRID) [PMID 32296183]; FFAR2 (IntAct/BioGRID) [PMID 32296183]; FNDC9 (IntAct/BioGRID) [PMID 32296183]; GPA33 (IntAct/BioGRID) [PMID 32296183]; GPR42 (IntAct/BioGRID) [PMID 32296183]; KASH5 (IntAct/BioGRID) [PMID 25416956, 32296183]; KIR2DL3 (IntAct/BioGRID) [PMID 32296183]; MGST3 (IntAct/BioGRID) [PMID 32296183]; OPRM1 (IntAct/BioGRID) [PMID 32296183]; OST4 (BioGRID) [PMID 35271311]; PDZK1IP1 (IntAct/BioGRID) [PMID 32296183]; PLPP2 (IntAct/BioGRID) [PMID 32296183]; RELL2 (IntAct/BioGRID) [PMID 32296183]; RPN1 (BioGRID) [PMID 35271311].
NSG1 interacts with SLC23A2 (BioGRID) [PMID 32296183]; SLC30A4 (IntAct/BioGRID) [PMID 32296183]; SLC7A14 (IntAct/BioGRID) [PMID 32296183]; SPACA1 (IntAct/BioGRID) [PMID 32296183]; SRPK1 (IntAct/BioGRID) [PMID 23602568, 32707033]; SRPK2 (IntAct/BioGRID) [PMID 23602568, 32707033]; STX12 (HPRD) [PMID 12070131]; TM4SF18 (IntAct/BioGRID) [PMID 32296183]; TMEM139 (IntAct/BioGRID) [PMID 32296183]; TMEM207 (IntAct/BioGRID) [PMID 32296183]; TMEM45B (IntAct/BioGRID) [PMID 32296183]; TMEM52B (IntAct/BioGRID) [PMID 32296183]; TMX2 (IntAct/BioGRID) [PMID 32296183].